Organism: Homo sapiens
Source: DisGeNET, all sources
Class: Neoplastic Process

Score below 0.1, mostly text-mined (67):
VEGFA VHL F3 FLT4 FOS FOSB IDH1 MYC PROX1 GNA14 PDPN ALK ANXA6 CD34 CDH5 CDK4 ACKR2 CCN2 DCN MARK2 F2R FLI1 FLII MTOR GSTM1
HIF1A IFNG CXCL8 TONSL NOTCH1 PAM PPARA PPARG ROCK1 RPS6 SLC2A1 SMARCA4 SPARC ELOB PRDX2 TEK TFE3 TIMP1 TSC1 VEGFC WT1 ZFP36 PROM1 NR1I2 ROCK2
HDAC6 SMUG1 WWTR1 LRIT1 MLH3 CD207 PRRX2 DLL4 SLC52A2 SHCBP1 UBASH3B DCLK3 PWAR1 RICTOR MIR10B MIR520G DUX4

Disease: Neoplasms, Vascular Tissue
UMLS: C0027668
